Organism: Homo sapiens
Source: ChEA3 tissue library, all tissues
Content: genes co-expressed with the factor in samples of this tissue

Co-expressed genes (300):
RP11-74D7.1, XCL1, IL12RB2, XCL2, RP4-738P11.3, TRIM66, EXOC2, NANOGP5, KAT6B, AP4B1, AC010287.1, ZCCHC2, CTA-268H5.9, AC094019.4, MMS19, NEDD1, TPM3P6, RP11-109L13.1, ZNF14, YWHAQP6, FAM86B2, ZNF382, AQR, ZNF587, KLRC3,
RP11-307A17.2, KLRC4-KLRK1, PCSK7, GAPVD1, GTF2IP7, CEACAM22P, RP11-402J7.2, KLRG1, AC156455.2, RP1-217P22.2, POLR3B, TCF23, PPP5D1P, RP11-74M13.4, RP3-355L5.3, ZNF28, P2RX5-TAX1BP3, TRAV10, IZUMO2, AP4S1, YBX1P2, TMA16P1, XRCC6P5, YWHAQP5, MCEE,
TRIM21, CTC-281F24.3, SF3B1, ADGRD2, OTULIN, OR7D2, CEP43, RP11-153M7.3, SREK1, TMA16P2, TSLIG3C, RP11-277P12.6, ZBTB8B, NCMAP, AC016712.1, PRRC1, ZNF101, FAM185BP, ZNF418, ZNF264, ZNF385C, VAMP1, RP11-465B22.3, MPV17L, ZNF713,
PKD1L2, AL645728.1, AC009967.3, RP11-75L1.2, CATSPERG, UBR1, TRIM73, RP11-586D19.1, ZNF99, CENATAC, ZNF814, SPATA6L, HELB, AKTIP, KLRC2, RP3-499B10.3, RP11-15G8.1, LINC02210, ZNF808, CTD-2542C24.2, MBD5, MORN3, USHBP1, RP11-177B4.1, RP5-1000K24.2,
ZNF675, RP1-283E3.4, MCF2L2, LHFPL5, RP13-93L13.2, OR6M1, RP11-99A14.1, CARD14, MCPH1, AC006483.5, ZNF891, ATP6AP1L, KLRC4, SLC9B2, ZNF442, ZNF486, IKZF2, RPAP2, ZNF684, IRGQ, PRKX, RP11-362F19.2, C2orf81, ADH5P2, CSPG4P12,
C2orf92, POLN, MPZL3, MDM4, GSDMA, OSBPL10, NIM1K, SNIP1, FAM228B, RP11-1348G14.1, CNKSR2, TUT4, CCDC122, ZBTB37, EFCAB3, RP11-455G16.1, ANKLE1, CWF19L2, PRR34, ZNF793, ZNF527, C1orf167, ZCCHC4, AP006285.1, AP006285.2,
ZKSCAN3, CTD-2206N4.4, TIMM21, TMEM105, CD300LD, TNFRSF9, LRMDA, KRT42P, ERCC3, TMEM213, ZNF431, TTLL5, LRCH3, ZNF557, ZNF347, NDE1P2, LRIG2, HCAR1, R3HCC1L, AGO3, ZNF621, TAF8, PDXDC2P, CFAP92, PCDHA9,
AL353898.1, MTND4P30, IGHVII-23-1, ASPA, USP47, ZNF674, RAD51D, LRP2BP, HBP1, ASB3, PDZD7, ZNF8, AC000367.1, CFAP69, USP49, PEAK1, ERGIC2, TIGD1, CCL28, GPS2, CCDC38, ASB18, RPL7P27, ZBTB25, KIAA0825,
INGX, ZNF500, BOLA2P2, RP11-687F6.4, AC019109.1, ZNF26, ZNF254, TCEANC2, SIGLEC8, SFSWAP, WTIP, ACTG1P11, ACTG1P2, PDE6A, DCDC1, GPAA1P2, C5AR2, RP11-347C12.3, DUSP11, CCDC30, OLA1P3, CA5A, KCNA7, CLN5, SUZ12P1,
HTRA4, ACTR3C, OLA1P2, CD200R1L, ZNF773, TRMT10B, SDCBPP3, SLC26A8, BMS1P1, C12orf76, MSANTD1, SLFN12L, TMEM116, ABHD18, ACOT11, ZNF850, MON2, CFAP74, RC3H1, SLC30A2, ZNF789, BOD1L1, PATE4, HTN1, REL,
ZNF197, PCBD2, IGHVII-28-2, PABPC1P11, PCDHB1, RNF125, CTD-2521M24.4, GSTO2, CROCCP3, SLC9A4, FAM227A, LRRC36, BCAS4, ZNF785, HOOK3, XX-CR54.1, METTL16, USP9YP3, CEPT1, FAM221A, CFAP97D1, RP1-34L19.1, HMGB1P3, RNFT2, SMIM8,
PCDHGA8, STPG1, KLRC1, PHYHD1, ZNF483, GDF5-AS1, ZNF12, TMC7, ZC3H8, ZNF419, ZNF829, STRC, CYB5R5, SENP5, ZNF526, ZNF559, CD200R1, TSLIG3B, APOBEC3F, ADAMTSL3, STRN3, FOXL2NB, RP11-570L14.1, SLC60A2, ABCB9

Transcription factor: ZNF417 (zinc finger protein 417)
